Organism: Xenopus laevis
Source: Alliance of Genome Resources disease annotations
Evidence codes: IEA electronic annotation

Associated genes (1):
- itgb2.L (integrin subunit beta 2 L homeolog): implicated via orthology, IEA based on ITGB2 (Hsa)

Further genes annotated to more specific terms (1):
fermt3.L

Disease: leukocyte adhesion deficiency
A combined T cell and B cell immunodeficiency that is characterized by defects affecting how white blood cells respond and travel to the site of a wound or infection affecting the immune system.
Identifier: DOID:6612
Synonyms: congenital leukocyte adherence deficiency; Leukocyte-Adhesion Deficiency Syndrome; Leukocyte-Adhesion Deficiency Syndromes
Parent terms: is a autosomal recessive disease; is a combined T cell and B cell immunodeficiency; is a leukocyte disease
Child terms with annotated genes: leukocyte adhesion deficiency 1 (2); leukocyte adhesion deficiency 3 (1)
